# Graft Occlusion, Vascular

Organism: Homo sapiens
Source: Rat Genome Database disease ontology annotations
Evidence codes: EXP inferred from experiment; IAGP association of genotype and phenotype; ISO sequence orthology

Obstruction of flow in biological or prosthetic vascular grafts.

Genes annotated directly (5):
- HMOX1 (heme oxygenase 1): ISO PMID:12958201
- NOS3 (nitric oxide synthase 3): susceptibility, IAGP PMID:17365407
- PLAU (plasminogen activator, urokinase): EXP from CTD PMID:10392865
- MMP2 (matrix metallopeptidase 2): ISO PMID:20598569
- EGR1 (early growth response 1): treatment, ISO PMID:23586030

Identifier: DOID:9003230
Synonyms: GCAD; Graft Coronary Artery Disease; Graft Restenoses, Vascular; Vascular Graft Restenosis
Parent terms: is a Postoperative Complications
